Organism: Candida parapsilosis CDC317
Source: Gene Ontology annotations
Aspect: molecular function
Evidence codes: IEA electronic annotation

Genes annotated directly (1):
- NUP85 (Nup85p): enables, IEA

GO term: euchromatin binding
Binding to euchromatin, a dispersed and relatively uncompacted form of chromatin.
Identifier: GO:1990188
Parent terms: is a chromatin binding
